# tracheal smooth muscle cell

Organism: Homo sapiens
Source: Harmonizome dataset TISSUES Text-mining Tissue Protein Expression Evidence Scores
Set type: tissue
Association: protein-tissue associations from automated text-mining of biomedical literature
Measurement: association by text-mining

Genes (72):
PSMC6 KNG1 ITCH PLA2G4A MAPK9 IKBKB CSN3 KAT5 NFKBIA KPNB1 MYLK KIR2DL4 ZHX2 EDNRA EDN1 KPNA1 SRC PTGS2 BDKRB2 VCAM1 HDAC4 DECR1 GNPDA1 PAK4 IL1B
MYD88 ELAVL1 MYH11 TNFRSF1A HTR3A DNAH8 GUCY2C NPR1 TNF TRAF6 EDNRB SLC22A3 GRIK4 LOXL1 RAC2 EDN3 NFE2L2 SRF HRAS PDGFB ADO CALR CHRM3 EDN2 ITK
PXN LHX3 GJA4 CSNK2A1 PLD2 BDKRB1 PCLAF MYL12A TLR2 AKT1 JUN PKN1 ECE1 PAK1 NFIB NFIA DNASE1 ATP2A2 CALM3 CALM2 CALM1 HDAC9
